Organism: Mus musculus (genes given as human orthologs)
Source: Harmonizome dataset JASPAR Predicted Mouse Transcription Factor Targets 2025
Set type: transcription factor
Association: target gene-transcription factor associations predicted using known transcription factor binding site motifs
Measurement: association by computational motif search

Genes (1837):
SYCP3, SPIN2B, VN1R5, PRAMEF7, DEFA6, PRL, OR5P2, OR4C15, H2AL3, OR8K3, IFNA7, CLDN34, OR5B3, ALYREF, TAS2R14, ZNF34, OR4A16, MRGPRX1, SSX4B, KRTAP4-5, CYP3A5, OR8G5, ZNF429, CSTA, EIF1AY,
KRTAP4-3, GBP6, SPOP, CHIA, MNDA, OAS1, OR5H15, OR5AN1, FBXW12, KRTAP10-11, SLCO1A2, KLRC1, OR8H3, CD300LF, GIMAP6, MAGEA10, OR5T2, OR52R1, OR2AG2, SULT2A1, NLRP4, OR7G2, PCDHB5, CES2, OR2T5,
HSD3B1, OR10AG1, PLSCR1, CES1, TRIM5, KRTAP13-3, OR2H1, OR5D3, SIRPB1, OR10A3, OR14A2, OR7E24, NLRP9, H2BC13, LY6S, OR7G1, SERPINB9, GZMB, ANG, CYP4F12, OR4C45, DYNLT2, KLK1, OR2Y1, TAS2R13,
OR52P1, PRSS2, AOC1, RAB18, OR52N2, SERPINA3, TRIM43B, CLEC2D, CLEC4C, VN1R4, OR4C46, RNASE3, AADACL4, OR8D1, MSANTD5, OR4D10, OR6C76, OR7D4, RPL15, SGK3, CCDC116, DNAJC11, OR8D2, OR10H2, TAF4B,
TMPRSS11D, OR5AC2, POTEA, ACOT1, RNF7, OR2A5, MMP12, DEFB132, OR14C36, OR4B1, SGO2, DNAH7, OR52E6, ADH7, GCG, ERMARD, FAM241B, TAS2R10, TMEM156, MAGEB18, DYSF, SENP2, TECRL, RNF26, KCNH8,
OR4K1, POT1, ZNF22, OR10D3, MYCT1, XCL1, OR5D14, OR4K2, CATSPERG, H2AC4, MTRF1, OR4C16, PCDHA8, PCDHGA7, OR2L13, BAAT, OR3A1, OR5L1, CBR1, OR4X2, TLR4, PNKD, ZDHHC18, FPR2, PTPRU,
MTERF1, TMT1A, GPR87, MGAT4C, BRMS1L, OR2AP1, NUP42, FAM9B, CD200R1, CXCL10, DRD3, OR5M1, ALPP, GJE1, SLC22A9, FCER2, NAT8, CYP2A7, NLRP12, ORM2, ZNF212, GSTM1, CNOT11, KRT6C, RBMY1D,
LRTM3, FSBP, SPATA31F1, OR4K15, SOCS6, UGT3A2, A1CF, SELPLG, ECI2, RNF122, OR9I1, ARHGAP29, RABL2A, CETN3, BCL2A1, OR56B2, CHCHD1, IFI44L, NRAS, KCTD4, LDB2, SLC48A1, OR51F1, PHTF1, OR4C12,
TRPV2, MAGEB16, MYO1E, OR2AK2, MAPK14, ADD3, FAM107B, PCDHA2, PCDHGA5, SEMG2, ASB13, CNGB3, ANXA10, TENT5D, AGXT, ATAD1, OR5F1, CPVL, PKD1L3, OR8B3, GSAP, ZNF780A, MARCHF1, CCR9, WDR43,
CXCL3, ANGPTL3, NDN, OR9K2, GUCY2F, KIF4B, SPAG6, PLAC8L1, ERCC5, LINC02560, ZNF146, PFKM, MMP1, BOLA1, H2AC21, H2BC4, MRPL13, OR6C1, ZNF845, VPS41, FKBP8, FBXL2, PTPRQ, TSSK4, LRRC19,
ANKRD44, CREB3L3, HSPB6, GLIPR1L1, ATP5MGL, GALNTL6, PCDHB4, PGLYRP3, ZNF205, MACC1, TAS2R46, CDH20, PAX5, SMIM26, GRIN3B, KRTAP4-1, GNAT3, PTPRB, OR2D2, STK4, MPG, TLR6, IGFL4, GSDMA, MGST2,
MUC15, PCDHA9, GJD4, H4C15, ATG4A, OR52A5, CACNB2, OR5P3, POM121L2, MSTN, SUN5, CEP112, OR11H7, OOSP2, KLK6, OR52N1, UGT1A7, MICA, SLC60A2, TMPRSS11A, CPAMD8, OR2AJ1, OR5BS1, HYDIN, CLCA4,
CLDN10, CTSO, TCL1B, CD38, TP53RK, SYT13, SFT2D1, RORA, AMTN, KLRB1, CR1, FLNA, SERPINB1, H2AB2, PDZD2, HTR2B, ARHGEF12, SECISBP2, FAM234B, SPACA1, ISCA1, CCDC198, YIPF4, KIR2DL4, LRR1,
ABCA6, ITK, HAVCR1, PHEX, TAF9, ANXA11, MAP2K5-DT, VPS33B, TFB2M, CNST, OR1D2, STX19, PDE1A, UGCG, CCDC70, OR51L1, OR8U3, RNASE7, MAML3, VWA3B, ACCSL, PLCXD2, MTMR14, ZNF260, HBQ1,
OR6F1, SLC12A9, CUL5, HMGXB4, LRRD1, SLC19A1, IL9, MUSTN1, OR11L1, MTBP, ACTRT3, TLR1, ZBTB17, DIPK1C, SH2D1B, HDAC10, MRPL50, RRH, CDC7, GLB1L2, CACNG3, UGT1A6, BRCA2, CYLC1, RPL29,
MGP, ITCH, COMMD10, PEX7, LOC107987479, ARHGAP28, SNX9, VPS36, RRAD, ZPLD1, OR13A1, TMEM270, AATF, COPS2, RASSF4, NBR1, PTPRH, KIAA1210, PCDHB9, OR51V1, GBP4, COX7A1, SLPI, C1QTNF1, CENPC,
NMS, AHCY, ZC2HC1A, OR5K3, NBDY, ITGB6, PIGG, KRTAP29-1, PRDX5, LCE5A, FAM114A2, MFAP3, LYSMD4, RETNLB, NNT, BCL2L2, MED21, VARS2, MRPL34, NUP50, LPIN3, PIK3C2G, FAM246A, OR8D4, MX1,
MYO7B, NUP133, OR9G4, HOPX, SLC34A2, ANKS4B, CLASP1, TMEM94, MAGT1, PPT1, DEPDC1, BHMT, COQ9, CIAPIN1, RGS3, HLTF, EMC7, AKAP4, MYO6, RGS18, DEFB110, TMEM81, POGLUT2, RAG2, P2RY6,
SLC25A38, ZCCHC4, PINX1, MINPP1, KRTAP3-3, OR2T1, GLIPR1L2, RARB, BIN2, TCIM, ARMC3, PRKAA1, MBIP, PDLIM3, CDH17, DDI2, KXD1, POU2AF1, AURKA, CSTF1, SLC9B1, DEFB105B, HRNR, GCSH, RNASE6,
BLK, RSBN1, MMP25, TMEM219, CKMT1B, CYP2R1, NUBP2, ENO1, SERPINB6, CXCR6, SCGN, SMIM3, PCDHA1, OR10AD1, EIF4A3, ALDH8A1, ELK4, TMEM183A, POLR1A, CD83, ENTPD4, DKC1, FPGT-TNNI3K, TFAP4, GCNT3,
CCN2, FPR1, PCBD1, SYNRG, DHRS1, NOP9, CIMIP1, CFAP276, MOGAT2, UXT, CCDC32, ADAM20, TPK1, SMIM31, TLR2, SLK, SLC10A5, OR2A25, EPSTI1, PROSER3, MCM4, DCAF8, CLRN1, SCOC, IQUB,
TENT2, MED6, TESMIN, OR5T3, HAND2, OR7A17, SNRNP27, ASPRV1, PLET1, SLC25A31, LPL, PLPP3, GNG11, BBOX1, TBC1D21, RNASE1, USP44, SMIM10L1, ANAPC4, EHBP1, RAB2A, MAPK10, ZNF217, KANSL1, KCNK13,
RBKS, SDHAF4, BABAM2, EFCAB13, SPAG4, GPR143, M1AP, LPAR6, FGG, OR4P4, ZBTB10, NANOS2, NDC80, RPAP2, RAB3IL1, DDX11, IFNAR2, PNPO, SLFN5, ZNF724, BRCC3, FHL2, ATP6V0D2, ADAM7, USP9Y,
SEC22B, ZBTB14, TMEM268, CSRP1, PLB1, CHCHD6, PLXNA2, S100A9, DPPA3, PKIG, CNGA4, CD209, NLRP1, GINS3, BEST3, AWAT2, SULF1, PYGO2, PHOX2B, DTWD1, FAM227B, CDK2AP1, KLHL5, DUT, PPFIBP1,
PASD1, PCDHGB7, TRAPPC5, OR10Q1, OR1B1, RAB33B, MYG1, RIOX2, OR51B4, C1QTNF7, TAGAP, CCNT1, SPMIP11, KRT5, CD1D, FGF13, TRIM28, TPST1, CD80, DELE1, SYCE2, PPP4R3C, BEX4, TCP11L2, ERI2,
DPEP2, ASCL4, ASB12, MAPK1IP1L, TELO2, SLC9A7, HOXC12, NOX1, EBAG9, OR10A2, OR6K6, LRRN3, IL36R, TAAR8, ZNF775, SCN3A, FANCL, RBM41, MZT2B, OR5K4, DCLRE1B, OR6C65, NOP14, TMOD3, MIURF,
CCDC42, OR56A4, AVL9, TM4SF20, PBX4, CCR1, CCDC88B, TMX3, ASB11, IL36RN, ADRA1A, CHEK1, OR51Q1, WLS, HACD4, LIMD1, SBDS, TSPYL4, CHCHD4, SUCLG1, WDR18, TFDP1, MYBPHL, RSBN1L, COQ5,
IRGM, MTCL3, OR6K2, CCDC14, NLRC4, PRR5L, COPS6, ATG2A, OR7G3, PNLDC1, COPS3, PHF11, SRMS, RNF24, MSH3, CCDC181, TEAD2, EFCC1, AKT2, PYM1, LACTB2, ASTE1, POLK, CRISP2, BAIAP2,
DUSP16, ZNF121, FXYD1, OGFOD2, ENTPD7, SPAM1, GTF3C6, DRC11, SPMAP2L, GALNT18, NPB, ISOC2, CCDC15, METTL9, OR4C11, FMO4, CMC4, TTC29, MSL3B, CD27, MASTL, OR51B6, PRR30, CPAP, TIGIT,
ENGASE, LONP1, UNC93A, SPPL2C, RNF17, ACOT9, ABCB1, RPS6KA3, HJV, SCML4, ZXDC, TMED4, PSMD12, APOL3, TSC22D4, CDC34, DMAC2, GAL3ST3, DGAT2L6, KCNE2, HGD, TNRC6B, ZNF800, OMD, DMAC1,
TMEM255B, GTF3C2, CCL2, ZNF516, VAPB, HEBP1, TIE1, BPIFA1, GPER1, FGFR1, RIPK2, COL5A2, WEE1, MRPL44, WDFY1, MYSM1, DDI1, ACBD5, RXFP1, TCEANC, ZNF395, TGDS, DNAH14, NR1H4, RBM48,
BCAS3, LNX1, SELENOT, L1CAM, OR8K1, SPINT4, RALGAPA1, INTS6L, ARTN, RIN3, CACNA2D3, SPATA16, DEFB128, KCNU1, ING3, COMMD2, DCK, PRR23B, FABP6, IBA57, ADAMTS13, MYT1, SUDS3, DNAJC12, TRIM7,
PEX14, CARD6, TKTL2, ATP5IF1, CD28, P2RY13, TMBIM1, EXOSC4, SLC46A3, TIGD2, AASDHPPT, SLC12A6, CNOT6L, CEP135, IPCEF1, IL22RA2, NDRG2, SLC25A17, CCDC66, SLC2A9, PLAAT3, CCL27, NMD3, GCNT1, PCDH17,
SLC45A1, CCDC154, JMJD1C, MAPRE2, PDE6C, OR4Q3, VSIG1, KRT39, TMEM167A, TNK1, RTKN2, MAGIX, OPRM1, SLC11A1, ARFGEF3, CELF6, PEX26, SLC26A8, USP25, DYM, CFAP107, BRCA1, RNF113A, STAT1, PRKCSH,
OR12D3, SPIC, KCNA4, SERPINA9, NOM1, SELENOI, KRR1, SMYD3, SELENBP1, MFAP5, SRL, RAD17, SLC35F5, DIDO1, GID8, PPP1R2C, OR4S2, LOXL2, CCS, ELOB, BCL2L14, PRKD2, MTFR2, RCBTB1, XPOT,
EIF4E, NPY, PRPS1L1, OR56A3, CRISP3, PCDHGA9, CGRRF1, ARMC12, FBXL19, ANXA1, TBC1D22A, MTHFD2, P2RY14, BOLA3, SP4, RTN2, MOGS, TTC19, ZSWIM7, HOOK3, OR10Z1, DEFB107A, LDLR, TMC1, MYB,
SLC38A3, UBL4A, VPS25, OTUD7A, XIAP, CBY3, OR4F15, SEMA3E, BDKRB2, SLC6A9, LRRTM3, FGFR1OP2, KIF27, PFDN4, TAS2R39, DCN, OR5W2, ZNF672, SLC24A4, ZNF830, ZNHIT3, KDM5B, CCT6B, OTOR, PMPCB,
PLA2G7, ETV1, RAPGEF5, EXOC2, CTF1, FAIM, GPAM, SLC39A12, SH3RF2, NANOG, KMO, POLR1B, OR10P1, DRC11L, ERMAP, PCP4, CLIC6, UBAP2L, TBXAS1, ANKRD40, RPAP3, CLRN3, YWHAZ, S1PR5, XRCC4,
MAP3K2, JKAMP, RBBP9, ST3GAL4, PLA2G4C, MAP9, FAM174A, SELENOO, KLHL40, POLR3E, BAG6, ECT2, SYSRN, RAPGEF2, ROS1, NTN4, PEF1, SC5D, SPARCL1, IL7R, OR51T1, PEAR1, CREBRF, SYNGAP1, KRTAP3-1,
LGALS14, TMA16, CCL20, ZSCAN26, PAQR3, NDUFS7, LIPH, CSTPP1, RSRP1, ASZ1, STAT4, RBM17, RCAN1, TMEM223, TMEM243, ZNF444, OR2T7, SOS1, ZNF366, TMF1, VGLL1, SFTPA2, ZNF189, MAPKAP1, GGA2,
ZNF536, DENND2A, CAMK4, KRT222, AGPAT4, PTGER3, SRPX, WDR44, TGM5, MRPL45, CD96, IL18R1, MBD3L1, MYH13, SEPTIN7, MAP4K5, ERCC3, TSPAN3, APLNR, CD36, MBD4, TSPAN33, RAPGEFL1, ERBB2, PCDHA4,
PTCH1, SFRP4, PLSCR4, NME6, ATP2C2, DUSP28, DERL1, CROT, MTR, PTH2R, CDC5L, CPA2, DLX4, GPD2, FAM161B, COQ6, GCC1, ST8SIA3, CNOT7, RTTN, MOGAT1, MON1A, CASD1, ANTXRL, IGF1,
TBC1D15, MPV17, CNN1, RNF167, SLC25A11, AKR1D1, FYN, AIM2, MGAT4D, PARD3, NEIL3, SERINC3, WFDC9, ASAH2, SREK1IP1, REXO1, HUS1, SPTLC3, PABPC4, TARM1, TAAR9, CCDC184, COX11, STXBP4, TIPRL,
UBE2D3, PLPPR5, SYNPO2, A3GALT2, NOL7, SLC35F6, CTLA4, LSMEM1, SDHD, ABCA2, HLA-DMB, NKIRAS1, COX20, OR2A1, CCDC150, PTGER2, TMEM182, PPY, TAS2R40, EID1, PIP4P1, CCNB1, IRF7, CWC22, OTOS,
PSCA, CDH19, NUDT16, GIMD1, LUZP2, EPGN, MAP2K2, ERC1, GPR75-ASB3, BCHE, TGFB3, E2F7, GPR75, RGS21, RLIG1, CA5B, CDK8, IL2, CD24, MSMO1, SH3BP5L, SPATA45, SIN3A, ECHDC3, SLC24A1,
TMEM139, DTD2, SLITRK6, ZNF345, TDRD9, USP53, LAMA4, RUBCNL, SVIP, STT3A, KCNS1, HACL2, GSKIP, RHOXF1, FUNDC2, MS4A6A, POMK, PREX2, DGKE, CNNM3, PCDHGA8, CKAP5, PARN, EPS15, NEUROD4,
ECHDC1, A4GNT, OR8K5, ARFGAP1, AMOTL1, RBBP5, PPP2CB, TTC32, PRR32, CSMD2, SMIM10L2B, DROSHA, EIF4E2, SIAH1, PAQR5, DPYSL3, PPM1F, GHITM, EXT1, PSMA2, MRPL32, SAA4, OR52N4, RECK, TFEC,
MYADML2, ZSCAN22, MBL2, ALKBH8, ELL2, TOMM22, COL3A1, YBEY, TRPC5OS, MCM3AP, CRTAM, MPZL3, CASR, RBP3, ASB14, SOCS4, FAM3B, KLF4, PPP1R3A, MIEF2, CLDN25, ACSM2B, DHDH, SLC6A20, ADGRV1,
SGPP2, PON1, TANGO2, SNRPE, TENT4B, CFAP206, PSMD9, CACNA1D, NSUN3, MFN1, OR10J5, KCTD6, CCDC146, P4HA2, TMEM236, SMLR1, SPCS3, PEMT, MS4A4E, CSF3R, OR8B12, WDR11, ACTR5, ACMSD, PUS10,
HAVCR2, TNKS2, SLFN12L, RASA4B, CYP2J2, RHBDL2, INSIG2, UPK1B, ADCK5, GPR37, SLC25A36, UNC93B1, RNASEH1, TBC1D9, ACP3, BLTP3B, PIH1D2, CERKL, LRRC46, NEUROD1, TGFBRAP1, SLCO4C1, IFT74, PRKCH, SYP,
LIPI, BPNT1, GTF3C5, PBK, GRK5, WDR24, FNBP4, AKAP7, AURKB, PAIP2B, GK5, VBP1, ACOD1, ANKRD13C, ICAM4, UNG, HCAR3, TMEM215, KLKB1, IDS, CST3, SFSWAP, PLEKHH2, SLCO1C1, LGR4,
CRB1, RPH3AL, FYTTD1, RUBCN, ALG1, DGUOK, ESR2, SNRNP35, LIPK, TAF1B, OLIG3, EPPIN, CLDN8, KBTBD6, MDM4, NUTF2, CLEC10A, TM7SF3, UBD, TPRA1, RIOK1, PGGT1B, DNMT3B, BMP5, PAX9,
RERG, EXTL3, LY6G5C, GABARAPL1, WWOX, EPHA3, LEPROT, CCDC89, DIMT1, TMEM212, NPY1R, SERPINF2, ERRFI1, RBMS2, OR8U1, COLGALT2, DPEP2NB, WNT8B, DDX27, KLF17, SLC29A1, UBE3C, CLN8, ARMC2, MOSMO,
CYP8B1, CCDC83, ARL11, NHLH1, DCUN1D4, GALNT5, MEIG1, IER3IP1, AP4S1, TRAP1, ZNF398, ASIC5, TEDDM1, ZG16, CDHR3, UBE2V2, KRT20, ZFP42, ZNF697, PDE4D, CEP44, FBXO8, DIAPH3, PPP6R2, TXNL4A,
CCNB3, DTHD1, MYADM, DHRS7, POLDIP2, VMA12, PDSS1, SMC4, IFT80, FOXJ3, PCDHGA2, TES, COX5A, OR5M8, LYPD4, HCAR1, FCRL1, SMIM17, LLPH, OR51E2, REXO5, CDR2L, AKR1B10, SRP72, L3MBTL4,
LYZL6, PIGS, SLC4A4, MYNN, ARHGAP9, REC114, MACROH2A1, DENND10, SLC33A1, HOXD4, HOXD3, AP4B1, LARS1, ST20-MTHFS, ART4, ECM2, SLCO6A1, PCDHGA11, BBS9, GFRAL, TCP11X1, PCNA, CENPL, RPS6KA5, DARS2,
EVI2B, GRK4, MEFV, MAGEC3, PPP2R1B, CUL4B, SERPINA2, NPHS2, PDE8B, MOB1B, EPS8L3, UGT2A2, PPIE, RSAD2, PARP11, RBM7, FGL2, UTY, CTSS, ZKSCAN4, FIGN, RTRAF, CSMD1, IST1, ERICH2,
TSPAN32, TKTL1, SMIM43, ACRV1, SASH3, PCSK5, OR5D16, ASCC2, USP48, OSBPL2, PZP, RFX5, LMLN, MSS51, RPGRIP1L, ACAD9, EPHX3, FTO, CYP4F8, IL20, VPREB1, TSHB, PELI1, SYNJ2BP, IFI44,
BRS3, GIMAP4, CDC42EP3, HSD17B3, PREPL, IGDCC4, NUAK1, ETNPPL, PSMC4, PLA2G4A, JTB, SUPT3H, ALDH3A1, MSR1, ERICH1, MTHFD1, SLC9A9, SIRT4, EPHA7, DKK4, WDR74, MFAP4, ANXA13, ENKUR, PTPMT1,
PTTG1, XKR6, OR2K2, TMEM200C, PPM1H, PPP2R2D, NOXRED1, ZNF282, P3R3URF, ALS2, GALNT11, PFKFB4, RPL23, SSPN, ZNF25, HNRNPA2B1, LARP7, PPP1R11, DNAH5, HYPK, NFE2L3, TYW1, FDX2, RDH16, TTC1,
DNAJC5G, RTCA, FBXO47, PDCL3, ACADS, POLR1D, EHD1, SLFN11, WDPCP, RDX, PLA2G2C, A1BG, MEI4, OR56B4, ITIH5, TRPV5, MSRB2, AP5M1, TRIML2, SERPINB3, OR2L8, GP2, ANGPTL6, FAM32A, PKIB,
DVL2, WASF3, CTSF, LDHC, BBS2, FOXK1, PHB2, SCAMP3, EMG1, OR4F6, PLEKHN1, WHAMM, GIMAP7, FTCD, ZSCAN21, NIPSNAP3A, TBCE, LDOC1, CD207, CLEC6A, GATB, LAMTOR3, RIPPLY3, OR4F17, ZIC3,
SPICE1, DCUN1D1, COL8A1, OR5I1, TNFRSF11B, TPPP2, MC2R, CNOT6, PCCA, HOGA1, CPLANE2, SPAG5, PRPSAP1, ATG7, SLC1A4, ANKFN1, B4GAT1, ZFP57, SCN4B, FMC1-LUC7L2, TYRP1, HDAC9, ACRBP, NDUFA2, FASTKD4,
KLHDC9, RNF148, CHGA, TSPAN6, RPN1, PROX1, PNLIPRP1, ARID5B, AGTR2, TGM3, ZNHIT6, SULT1C4, RRS1, GRM1, BTN3A1, EIF2B5, OR4N5, OR8A1, OR2A14, CAMLG, ZNF83, RGN, DLC1, MKNK1, KIF18B,
NUTM2F, KCNH1, ADAD1, PHLDB2, ANXA8L1, BCL2L12, LCMT1, B3GALT1, GALP, NUDT11, VEPH1, NANOS3, TTI2, OR2W3, RPN2, CYFIP1, EIF3M, VSTM2A, CUL1, MPEG1, NEK11, RARS1, CD300C, URM1, ST18,
OR1N1, GSTP1, ACOXL, ADRA1B, RNF103-CHMP3, MANSC4, FYRD1, SEMA6D, OR10G2, FGF9, DHFR, RBP1, NAPG, LAIR1, MTIF2, HSPA14, MSANTD7, COG7, PTCD3, RNASET2, TFF2, ANKRD37, OR52M1, GET1, SPMIP4,
SAMD9L, AIF1, BANF2, PGF, SNX11, F8A1, EFEMP2, PAX4, SRRT, LSM8, ZPR1, CISH, TDRD1, PEX6, RAD23A, RBBP8NL, LY6L, PPP3CB, UBA2, ITFG2, DYTN, PPARGC1A, ACTL6B, DNMT1, ACBD6,
TTF2, GSDMC, AGBL2, DCAF11, CD59, NOL9, EIF4G1, FASLG, FTL, AKAP1, RPF2, CAPN6, ADCY10, ITGA9, CCT4, LAP3, RIN2, HBE1, OR1A2, HIF1A, PDCD2L, TCF19, ADD2, SLC9A4, MAB21L1,
SLC29A4, ATG16L2, BEND5, MGMT, CPA4, FKBP6, CLUH, SLC35B1, NKX2-5, ADGRG3, UBE2Z, GRN, EXOSC9, CEMIP, SORBS2, SPINK13, POMT1, KDF1, CASP2, VEZT, CCDC47, C3AR1, LY9, SLC66A2, SCPPPQ1,
MTCH2, OR4F29, TMEM247, SOWAHC, PPP1R2B, SELENOW, SEPTIN10, BEST1, RYK, ATG12, CCR5, EEF1AKMT4-ECE2, GRHL3, COPB2, WASHC4, CA8, ZBTB11, TDG, RSPH3, TMEM179B, BGLAP, MBOAT1, ZC3H12D, MMP3, ST8SIA4,
HSD17B1, WARS2, ST7L, CEACAM21, UTP14C, FANCE, FAM229B, CEPT1, DRAM2, RWDD2B, AKAP3, VAT1L, GCN1, RBIS, TXNDC2, TRPM6, TNMD, PLPPR3, HIC2, TPCN1, RBMXL1, DCAF4L2, MAD2L1BP, CCT8, PDCL,
TCAIM, KRT25, SPACDR, SH2D6, PFKFB2, GNPDA1, HCST, TMEM91, HIRIP3, INO80E, H1-8, DAPP1, OR13F1, HMGCS2, ATG4C, ING5, KIF2C, RTL8C, STMP1, BDP1, OS9, OR6C6, PBLD, OR6C70, NOP10,
CHST13, CDH15, DNAJC19, ACAN, SEMA3C, REM1, PSEN1, SLC10A6, GNG10, IMPDH2, GDF10, TMIGD1, DDX23, SNAPC2, ZNF791, DIRAS2, OR6A2, GLT6D1, REP15, CWC25, MYH7, MUSK, IQGAP1, MMAB, METTL4,
AVPR1A, TANK, GPR12, USP6NL, TAOK3, CPPED1, LINC02268, VHL, CALML3, TIMM13, MYH1, KHDC1L

Set: Foxf1
Link: https://ncbi.nlm.nih.gov/gene/15227
